# Isolated Complex III Deficiency

Organism: Homo sapiens
Source: Enrichr library GeDiPNet 2023
Set type: genes associated with a disease
Resource: http://gedipnet.bicnirrh.res.in/

Genes (10):
BCS1L, UQCRFS1, LYRM7, UQCRC2, CYC1, UQCC3, TTC19, UQCC2, UQCRB, UQCRQ
